Organism: Homo sapiens
Source: Harmonizome dataset Pathway Commons Protein-Protein Interactions
Set type: interacting protein
Association: protein-protein associations from low-throughput or high-throughput protein-protein interaction data
Measurement: association by data aggregation

Genes (3):
GHRL MLNR GHRH

Gene set: GHRHR
growth hormone releasing hormone receptor. This gene encodes a receptor for growth hormone-releasing hormone. Binding of this hormone to the receptor leads to synthesis and release of growth hormone. Mutations in this gene have been associated with isolated growth hormone deficiency (IGHD), also known as Dwarfism of Sindh, a disorder characterized by short stature. [provided by RefSeq, Jun 2010] (NCBI Entrez Gene Database, 2692)
Link: http://www.ncbi.nlm.nih.gov/gene/2692
